regulation of DNA metabolic process
Xenopus tropicalis, Gene Ontology annotations

Any process that modulates the frequency, rate or extent of the chemical reactions and pathways involving DNA.

Identifier: GO:0051052
Synonyms: regulation of DNA metabolism
Parent terms: is a regulation of nucleobase-containing compound metabolic process; is a regulation of macromolecule metabolic process
Regulates: regulates DNA metabolic process
Child terms with annotated genes: regulation of DNA recombination (25); regulation of DNA replication (28); regulation of DNA repair (44); regulation of telomere maintenance (13); negative regulation of DNA metabolic process (24); positive regulation of DNA metabolic process (35); regulation of DNA strand resection involved in replication fork processing (1); regulation of mitochondrial DNA metabolic process (1); regulation of DNA catabolic process (1); regulation of DNA double-strand break processing (1); regulation of DNA biosynthetic process (5)
Aspect: biological process
Evidence codes: IEA electronic annotation

Genes annotated directly (3):
- actr5 (ARP5 actin related protein 5 homolog): acts upstream of or within, IEA
- LOC116412090 (nuclear factor related to kappa-B-binding protein-like): acts upstream of or within, IEA
- nfrkb (nuclear factor related to kappaB binding protein): acts upstream of or within, IEA

Further genes annotated to more specific terms (91):
LOC101732237, rmi2, mcidas, cgas, pot1, eya3, fam168a, fancb, actl6a, slx1a, dek, ppp4r3a, mcm4, cyren, mcm7, fbxo5, dbf4b, parpbp, brcc3, hmces, mcm3, eya2, ssbp1, dbf4, eya1,
prmt1, cdt1, plk1, ppp4r3b, mcm5, terf1, znf365, atm, terf2, LOC100497907, helb, mcmdc2, msh6, babam1, ten1, pcna, shld2, klhl15, obi1, ctc1, ercc1, gmnn, rtel1, polq, rbbp6,
mcm9, mcm6.2, rnf126, dscc1, timeless, zmcm3, foxm1, mcm8, parp3, gmnc, slf1, acd, abraxas1, tinf2, ereg, ino80, parg, wdr48, tex15, rnf8, fignl1, mcrs1, LOC105947450, slx4, LOC116408313,
eya4, uimc1, tipin, mcm2, ylpm1, rnf168, ercc2, babam2, tp53bp1, baz1a, lig3, usp1, dffa, skp2, hdgfl2, mcm6
